PD187415
Homo sapiens, Probes & Drugs

Targets (11):
- HDAC1 (histone deacetylase 1): biochemical pActivity 5.44
- HDAC10 (histone deacetylase 10): biochemical pActivity 5.44
- HDAC11 (histone deacetylase 11): biochemical pActivity 5.44
- HDAC2 (histone deacetylase 2): biochemical pActivity 5.44
- HDAC3 (histone deacetylase 3): biochemical pActivity 5.44
- HDAC4 (histone deacetylase 4): biochemical pActivity 5.44
- HDAC5 (histone deacetylase 5): biochemical pActivity 5.44
- HDAC6 (histone deacetylase 6): biochemical pActivity 5.44
- HDAC7 (histone deacetylase 7): biochemical pActivity 5.44
- HDAC8 (histone deacetylase 8): biochemical pActivity 5.44
- HDAC9 (histone deacetylase 9): biochemical pActivity 5.44
